Organism: Mus musculus
Source: Alliance of Genome Resources disease annotations
Evidence codes: IEA electronic annotation

Associated genes (1):
- Hmgcs1 (3-hydroxy-3-methylglutaryl-Coenzyme A synthase 1): implicated via orthology, IEA based on HMGCS1 (Hsa)

Disease: congenital myopathy 28
A congenital myopathy characterized by exercise intolerance and early fatigue that has material basis in homozygous or compound heterozygous mutation in the 3-hydroxy-3-methylglutaryl-CoA synthase 1 gene on chromosome 5p12.
Identifier: DOID:0061259
Synonyms: congenital myopathy 28 with rigid spine
Parent terms: is a autosomal recessive disease; is a congenital myopathy
